Compound: SU9516
Species: Homo sapiens
Database: DGIdb

Targets (15):
- ATXN2 (ataxin 2): DTC
- BAZ2B (bromodomain adjacent to zinc finger domain 2B): DTC
- CDK1 (cyclin dependent kinase 1): inhibitor; GuideToPharmacology
- CDK2 (cyclin dependent kinase 2): inhibitor; ChEMBL, GuideToPharmacology
- CDK4 (cyclin dependent kinase 4): inhibitor; GuideToPharmacology
- CDK5 (cyclin dependent kinase 5): inhibitor; GuideToPharmacology
- CDK7 (cyclin dependent kinase 7): inhibitor; GuideToPharmacology
- CDK9 (cyclin dependent kinase 9): inhibitor; GuideToPharmacology
- CYP3A4 (cytochrome P450 family 3 subfamily A member 4): DTC
- MAPT (microtubule associated protein tau): DTC
- MPHOSPH8 (M-phase phosphoprotein 8): DTC
- MTOR (mechanistic target of rapamycin kinase): DTC
- NFE2L2 (NFE2 like bZIP transcription factor 2): DTC
- NR2E3 (nuclear receptor subfamily 2 group E member 3): DTC
- THPO (thrombopoietin): DTC
